# olfactory learning

Organism: Rattus norvegicus
Source: Gene Ontology annotations
Aspect: biological process
Evidence codes: IMP mutant phenotype; ISO sequence orthology; ISS sequence or structural similarity

Any process in an organism in which a relatively long-lasting adaptive behavioral change occurs in response to (repeated) exposure to an olfactory cue.

Genes annotated directly (5):
- Adcy3 (adenylate cyclase 3): involved in, ISS; ISO
- Grin1 (glutamate ionotropic receptor NMDA type subunit 1): acts upstream of or within, ISO
- Drd4 (dopamine receptor D4): involved in, IMP PMID:15987936
- Tpbg (trophoblast glycoprotein): acts upstream of or within, ISO
- Gucy2d (guanylate cyclase 2D): involved in, ISO

Identifier: GO:0008355
Parent terms: is a associative learning; is a olfactory behavior
